AMPICILLIN TRIHYDRATE
Homo sapiens, DSigDB

Evidence: text mining of abstracts

Genes named with it (1):
- KSR1 (kinase suppressor of ras 1): PMID 23776153, 21443681, 24239677, 20217091, 23447139, 20386005
